GO term: SNARE complex assembly
Species: Rattus norvegicus
Database: Gene Ontology annotations
Description: The aggregation, arrangement and bonding together of a set of components to form a SNARE complex, a protein complex involved in membrane fusion; a stable ternary complex consisting of a four-helix bundle, usually formed from one R-SNARE and three Q-SNAREs with an ionic layer sandwiched between hydrophobic layers.
Identifier: GO:0035493
Parent terms: is a protein-containing complex assembly; part of vesicle fusion
Aspect: biological process
Evidence codes: IBA biological aspect of ancestor; IDA direct assay; IEA electronic annotation; IMP mutant phenotype; ISO sequence orthology; ISS sequence or structural similarity

Genes annotated directly (13):
- Snap25 (synaptosome associated protein 25): involved in, IMP PMID:12680753; IMP PMID:9671503
- Stx1a (syntaxin 1A): involved in, IMP PMID:12680753; IMP PMID:9671503
- Stx4 (syntaxin 4): involved in, ISO
- Stxbp2 (syntaxin binding protein 2): involved in, ISS (part of cytotoxic T cell degranulation); ISO
- Stxbp6 (syntaxin binding protein 6): acts upstream of, ISO
- Unc13a (unc-13 homolog A): involved in, IDA PMID:30893606
- Uvrag (UV radiation resistance associated): acts upstream of or within, ISO
- Vamp1 (vesicle-associated membrane protein 1): involved in, IBA; ISO
- Vamp2 (vesicle-associated membrane protein 2): involved in, IMP PMID:12680753; IMP PMID:9030619; IMP PMID:9671503; IBA
- Vamp3 (vesicle-associated membrane protein 3): involved in, IBA; ISO
- Vamp4 (vesicle-associated membrane protein 4): involved in, ISO
- Vamp7 (vesicle-associated membrane protein 7): involved in, ISO
- Vamp8 (vesicle-associated membrane protein 8): involved in, IBA; ISO

Genes annotated directly: involved in, IEA; ISO (4):
- Tlk1 (tousled-like kinase 1)
- Snca (synuclein alpha)
- Stxbp1 (syntaxin binding protein 1)
- Cltrn (collectrin, amino acid transport regulator)
